Organism: Arabidopsis thaliana
Source: Gene Ontology annotations
Aspect: molecular function
Evidence codes: IBA biological aspect of ancestor; IDA direct assay; IEA electronic annotation

Genes annotated directly (3):
- NIP5;1 (NOD26-like intrinsic protein 5;1): enables, IDA PMID:16679457; IBA; IEA
- NIP6;1 (NOD26-like intrinsic protein 6;1): enables, IDA PMID:18952773; IBA; IEA
- NIP7;1 (NOD26-like intrinsic protein 7;1): enables, IDA PMID:21710975; IBA; IEA

GO term: borate channel activity
Enables the facilitated diffusion of borate (by an energy-independent process) involving passage through a transmembrane aqueous pore or channel without evidence for a carrier-mediated mechanism.
Identifier: GO:0180044
Parent terms: is a channel activity
